POU2AF1 (POU class 2 homeobox associating factor 1)
Homo sapiens, ChEA3, ARCHS4 co-expression library

Content: the 300 genes whose expression follows the factor's most closely across public RNA-seq samples

Co-expressed genes (300):
HLA-V, MROH7, ZNF585B, BORCS8, BTBD19, NUPR1, ADGRF2P, PPIAL4G, MYLK3, FAM9A, GOLGA6L22, NPIPB4, GOLGA6L6, GOLGA6L7, GOLGA6L2, TNFRSF13B, SEPTIN7P2, GOLGA6L3P, GOLGA6D, TARM1, TBC1D3B, PDE10A, GOLGA6L10, KCNJ6, USP17L9P,
IGSF9, HOXB13, MC2R, GOLGA6L5P, TMCO5B, GOLGA6B, SRRM5, SPATA3, TXNDC2, GTF2IP20, TBC1D28, SPATA31D5P, CCER1, PCSK4, ATXN3, TMEM191C, GOLGA2P9, PRR30, PIPSL, GARIN3, HOMER2P2, DNAJB8, CFAP144P1, SPATA32, GARIN1B,
SPATA31A1, ADAP1, WDR87, CD79A, GOLGA2P6, PDP2, BLK, GOLGA6L17P, TSSK2, SPATA31F1, NEFHP1, CD22, HLA-F, RNF151, CCDC196, FAM187B, GARIN5B, MROH5, PRM3, BPIFA3, SPATA31D1, CARD10, UBQLN3, TNP1, TBC1D3F,
GOLGA6C, GARIN6, SMCP, SPATA31C2, SPZ1, SPPL2C, TPPP2, SPATA31A3, REXO1L1P, OR7E156P, H1-7, SPATA31C1, HLA-DQA1, TRIM42, NAV3, LELP1, TBC1D3G, ACTL7B, TBC1D3P2, SPATA31E1, SPATA31D3, NDP, MZB1, EVX2, SPATA31F2P,
ADAM6, PRM2, KIF2B, RBM47, FCRLA, GARIN4, CCDC125, GOLGA8F, SCLY, SMKR1, SMG1P7, REXO1L2P, GTF2IP12, USP17L23, SPANXN5, MYH7B, FCER2, TBC1D3P1, CCDC13, ACSBG2, PPP1R2C, AGO2, CCDC188, CCDC54, ALPK1,
OR2H1, TCP11, TSSK6, UBQLNL, NSUN4, RNFT2, TBC1D26, DUSP21, GADL1, TMEM191A, ODF1, KDELR1, TTC7B, STPG3, LRTM3, CCDC185, ACTRT2, CABS1, PAX5, PRR21, P4HA2, KIAA1328, HMGB1P17, FCRL5, BSNDP1,
GIGYF2, CST8, FAM238B, PARP11, CIMAP1D, TTLL8, CD19, PRSS37, NPIPB6, SRRM4, PIK3R6, FNDC8, ZNF670-ZNF695, SPDYE10, UBL4B, LST1, WTIP, CDK11A, FSCB, PLCXD3, ARL10, SPATA31E2P, FAM169BP, DPY19L2P2, ACKR2,
GOLGA6A, FAM186A, GOLGA6L4, CCDC187, KCNK6, GRM2, TMEM31, ZDHHC19, SLC25A1P3, ZNF19, PGK2, POLR1HASP, MECOM, AKR1B15, VN1R32P, RASEF, TSSK1B, TMEM78, PROCA1, CLEC17A, FRK, HOMER2P1, PFN3, GARIN2, FAM228B,
PRM1, PCSK5, AKAP4, RERE, CAPS2, IGHM, AICDA, TBC1D3I, ACOT11, SPATA31A5, BOD1L2, ASTN2, ADAMTSL3, ZC3H18, CD79B, GOLGA8K, CALR3, MTRNR2L11, STK33, PEAK1, ZMIZ2, GOLGA8G, KRT26, TEX101, NBPF3,
FUNDC2P2, WDPCP, NUP210P1, LMNTD2, SULT1B1, CSMD1, SLFNL1, USP17L11, MIPOL1, IZUMO4, LRRC37A4P, DNM1P34, HNRNPA1P54, ADAM32, LPIN1, NEDD4, OR7E104P, SHISA9, FSIP2, RPAP2, IFT81, FNBP1, DNAJC4, ELOA2, TBC1D29P,
RFTN1, USP6, NADSYN1, GTSF1L, MS4A14, H1-9P, MEX3B, TBC1D3H, AP2A1, RGS22, DRICH1, SEMA7A, MARCHF10, TTLL6, ZBTB32, MEF2B, CDH8, CLN5, RNASEH1P2, PGPEP1, GRAMD1B, ZMYND15, TSKS, LOXHD1, TMEM212,
ZNF646, CCDC63, RILPL2, CCDC122, EBI3, MS4A1, DNM1P51, TBC1D27P, TEX35, TTC34, FBRS, KIAA2012, CIITA, FBXO39, TMEM191B, ETNK2, KSR2, CFAP69, TNFRSF17, SLC6A10P, IKZF2, GPC2, KYNU, EFCAB12, SZT2
